Organism: Homo sapiens
Source: Harmonizome dataset GO Biological Process Annotations
Set type: biological process
Association: gene-biological process associations from curated gene annotations
Measurement: association by literature curation

Genes (186):
INHA, IRF3, TNFAIP3, RIGI, TIGIT, GAS6, NLRP12, FOXJ1, NLRX1, CACTIN, KLF2, LILRB1, UBB, ACOD1, NDRG2, PPM1B, TIA1, PCBP2, DLL1, AXL, IFNA2, RELB, OTUD5, UBA52, REL,
NOD2, TLR2, RPS6KA4, TBK1, RNF125, PTGER4, RPS27A, SLC11A1, GSTP1, VSIR, CD34, TWIST2, UBE2L6, ANXA1, UBA7, TNFRSF21, IL36RN, RPS6KA5, CD274, XCL1, NFKB1, CYLD, BTN2A2, ITCH, SELENOS,
INHBB, KAT5, ARRB2, MAP2K5, TUSC2, TNF, GBA1, TGFB1, IL10, ZFPM1, PGLYRP3, MEFV, LGR4, IL23A, C5AR2, SFTPD, TRAF3, C1QBP, IDO1, MAVS, CSK, CD83, PDCD1LG2, MC1R, RABGEF1,
IL33, CD2AP, LAG3, CHID1, RNF128, IRAK3, IL13, RGCC, TLR9, PGLYRP2, EPX, ASB1, C1QTNF3, IL12A, DHX58, IL12B, TSPO, SCGB1A1, OTUD7B, CIDEA, IFNG, UBE2D3, ACP5, GATA3, TNFRSF1A,
TLR4, BPI, GATA6, VSIG4, IKBKE, PIN1, ATG5, LBP, TRIM25, ADIPOQ, BANK1, MUL1, NDFIP1, IL20RB, BCL3, NLRC3, ZC3H12A, WNT11, IL33R, ORM1, HMOX1, LEF1, ELANE, TAX1BP1, IFIH1,
TRIB2, GHRL, IFNL1, NCKAP1L, UBC, TGFB2, RAC1, TNFSF4, PGLYRP1, LTF, IL23R, ATG12, KLF4, SRGN, APOD, FFAR4, ARRB1, TWIST1, F2RL1, ANXA4, FURIN, NFKBIL1, BCL6, PRG2, POMC,
RNF135, PRNP, HSF1, HDAC7, IFNB1, JAK3, TRIM27, CDH3, FOXP3, APOA1, NLRC5, BST2, CD24, SSC5D, TNFRSF4, PGLYRP4, TNFRSF9, ANGPT1, CD276, CMKLR1, IL6, IFT54, PRG4, GHSR, LRRC32,
THBS1, SIGIRR, RARA, ISG15, NLRP3, INHBA, TGFB3, APOA2, PELI3, HERC5, PYCARD

Gene set: negative regulation of cytokine production
Any process that stops, prevents, or reduces the rate of production of a cytokine. (Gene Ontology, GO_0001818)
Link: http://amigo.geneontology.org/amigo/term/GO:0001818
